# Smooth Muscle Cell, lymph node

Organism: Homo sapiens
Source: Human Reference Atlas ASCT+B tables
Organ: lymph node
References: Jalkanen S, Salmi M. Lymphatic endothelial cells of the lymph node. Nat Rev Immunol. 2020 Sep;209:566-578. https://doi.org/10.1038/s41577-020-0281-x. Epub 2020 Feb 24. PMID: 32094869.; https://doi.org/10.1038/s41577-020-0281-x; Breslin JW, Yang Y, Scallan JP, Sweat RS, Adderley SP, Murfee WL. Lymphatic Vessel Network Structure and Physiology. Compr Physiol. 2018 Dec 13;91:207-299. https://doi.org/10.1002/cphy.c180015. PMID: 30549020; PMCID: PMC6459625.; https://doi.org/10.1002/cphy.c180015; Ohtani O, Ohtani Y. Recent developments in morphology of lymphatic vessels and lymph nodes. Ann Vasc Dis. 2012;52:145-50. https://doi.org/10.3400/avd.ra.11.00099. PMID: 23555502; PMCID: PMC3595868.

Gene markers (1):
ACTA2

Protein markers (1):
- Smooth Muscle Actin+

Located in: Lymphatic Vessels; Efferent Lymphatics
